Phenotype: abnormal voluntary movement
Species: Mus musculus
Database: Mouse Genome Informatics, Mammalian Phenotype annotations of single-gene genotypes
Description: anomaly in coordinated movements executed with a purpose and can be improved by learning and/or experience
Identifier: MP:0003491
Parent terms: is a abnormal motor capabilities/coordination/movement
Child terms with annotated genes: paralysis (121); paresis (62); abnormal locomotor behavior (2023); hyperactivity (1226); spasticity (9); hypoactivity (1017)
Further genes annotated only to more specific terms: 2752

Genes whose perturbation gives this phenotype (18):
- Arx (aristaless related homeobox): Arx<tm1.1Ics>/Y PMID:29659809
- Atp8a2 (ATPase, aminophospholipid transporter-like, class I, type 8A, member 2): Atp8a2<tm1Rsmy>/Atp8a2<tm1Rsmy> PMID:24413176
- Camk2b (calcium/calmodulin-dependent protein kinase II, beta): Camk2b<tm1.1Ics>/Camk2b<tm1.1Ics> PMID:25127391
- Clcn1 (chloride channel, voltage-sensitive 1): Clcn1<adr-mto>/Clcn1<adr-mto> PMID:7097320
- Csmd1 (CUB and Sushi multiple domains 1): Csmd1<tm1Lex>/Csmd1<tm1Lex> PMID:24244513
- Fgf9 (fibroblast growth factor 9): Fgf9<Eks>/Fgf9<Eks> PMID:12140681; Fgf9<tm1Zgwg>/Fgf9<+> PMID:28169396; Fgf9<tm1Zgwg>/Fgf9<tm1Zgwg> PMID:28169396
- Gng8 (guanine nucleotide binding protein (G protein), gamma 8): Gng8<tm1(tTA)Rtir>/Gng8<tm1(tTA)Rtir> PMID:23836683
- Hipk2 (homeodomain interacting protein kinase 2): Hipk2<tm1Ejh>/Hipk2<tm1Ejh> PMID:17159989
- Hspd1 (heat shock protein 1 (chaperonin)): Hspd1<Gt(OST171441)Lex>/Hspd1<+> PMID:23466696
- Nhlh2 (nescient helix loop helix 2): Nhlh2<tm1Irk>/Nhlh2<tm1Irk> PMID:12419415
- Nmnat2 (nicotinamide nucleotide adenylyltransferase 2): Nmnat2<Gt(EUCE0262a08)Hmgu>/Nmnat2<Gt(EUCE0262a08)Hmgu> PMID:23946398
- Parl (presenilin associated, rhomboid-like): Parl<tm1.1Bdes>/Parl<tm1.1Bdes> PMID:30578322
- Pcdhg: Pcdhg<tm1.1Tman>/Pcdhg<tm1.1Tman> PMID:22884324
- Prnp (prion protein): Prnp<tm3Lnq>/Prnp<tm3Lnq> PMID:23959875
- Rnf220 (ring finger protein 220): Rnf220<em1.1Kust>/Rnf220<+> PMID:31291587
- Scn8a (sodium channel, voltage-gated, type VIII, alpha): Scn8a<dmu>/Scn8a<med> PMID:11532991
- Sfswap (splicing factor SWAP): Sfswap<Tg(Tyr)2267BOve>/Sfswap<Tg(Tyr)2267BOve>
- Shank2 (SH3 and multiple ankyrin repeat domains 2): Shank2<tm1Mgle>/Shank2<tm1Mgle> PMID:22699620
